PHOX2B (paired like homeobox 2B) (part 2 of 2)
Homo sapiens, TFLink, small- and large-scale evidence

Targets, continued:
GSTCD, HELQ, TPP2, ERMP1, UBA3, CNEP1R1, RSL24D1, LAMTOR2, MYRFL, DCUN1D2, DIAPH1, FAM43A, SCO1, WDR19, TSLIG3A, DDX1, ACAD11, FAM91A1, ZNF286A, LYZL1, SLC4A7, MRTFB, DERL1, TXLNB, DCTN1,
FASTKD1, NEUROD1, METAP1, SLC9C2, ATP23, PTH2R, OFCC1, FBRS, ZNF551, CYREN, ZNF619, VPS13A, CDC42BPA, GIT2, UNC13B, RAB3D, PDE4D, EML1, ZMYM5, NRCAM, RPA3, CPA5, TMEM119, ATAD2, COMMD8,
ATR, HTN3, LIN28B, CCDC163, ADARB2, GALNT14, MTFR2, STAT1, ZNF107, PHTF2, GPR158, PRNP, TMEM44, ALB, ETNK1, MIGA2, OR8G1, ZNF410, RPS19BP1, MLLT3, EFCAB7, PIWIL1, LRRC9, DNAAF11, AEBP2,
FAM120AOS, XPNPEP1, DDX54, NFKBIL1, KRR1, CCNT1, ZNF431, ZFHX4, KDM3B, ADAMTS18, NXT2, SENP6, CCDC69, NEMP1, TAS2R10, POLR1F, PLPPR1, CPM, THAP1, LRRFIP2, DERA, IMMP1L, TM4SF4, CDC7, GPBP1L1,
PCYOX1, PSD3, PALM, MYL6B, SH3YL1, PROX2, NUMB, DBF4, SLCO2B1, PIAS1, GABRB3, EIF2B3, BDH2, NDUFB4, ITGB1, SNRPE, UBAC2, MAN2A1, CHCHD6, BACH1, DLGAP2, MMS22L, NUB1, DENND2A, ADGRL2,
SCARB2, MAPK4, ZDHHC23, SLU7, PTP4A2, RPS27, DOCK5, TCTN2, TYSND1, TK2, GLYATL2, GRIA2, BCLAF3, RRP36, THSD7A, GNPNAT1, ALG6, YBX1, ZDHHC5, DYNC2LI1, CNTNAP2, GPR141, TM9SF3, MAP2K5, AKAP10,
NEBL, CPSF6, UQCRC2, NFYC, MREG, BICRA, DMD, VPS26B, FOCAD, IFI44, SERAC1, KCTD1, SMS, LPIN2, GLT8D2, WFIKKN2, SCIN, TXNIP, CLCN2, GALNT13, GPR180, SLCO3A1, FBXO21, BRIX1, MYBBP1A,
USP30, RABEPK, NEDD4, MARCHF3, QKI, ATG3, ZNF780B, MAPK9, CCP110, NPM1, CTNNBL1, EPB41L3, SPARCL1, SRSF11, PDE7B, ANK2, ZNF490, ELMOD3, TDRKH, VAV3, DSCR4, RFPL4AL1, ITFG2, PMCH, CELF3,
LRRC37B, ATAD5, STXBP4, DDR2, MTOR, POLR1A, FAM163B, AP3B1, RSPH14, MCTP1, TPM1, ZNF227, BCAP29, PNRC1, C7orf57, PDIA5, MAP3K4, TRBC2, ELP2, ANKRD13C, ZAR1L, PFDN4, RC3H2, NRXN3, ADGRE2,
CERKL, NMRAL1, PDE6H, ZNG1C, TMX4, ABHD5, HOATZ, XYLB, YTHDC2, ACSS3, POLR3A, PREB, PNPO, MPV17L2, HK3, GDAP1, GPATCH2, SNX10, MYO18A, SCAP, ANKRD55, DLC1, ULK4, TEKT2, ELL2,
RPS18, MUCL1, ATP5MC2, OSTM1, TAS2R14, ADCY10, ATP8B4, KDM3A, LANCL1, EXTL3, ZNF664, BBS4, DHX36, FAM161A, PRR13, PTGES3L, ATG10, TENT4A, CCDC158, DRC3, CEP162, STC1, ATG16L1, CEBPZOS, PUM3,
CPEB2, CBX8, ZNF302, LRRC17, CEBPG, HNRNPC, NIPAL3, DEMA1, TMEM68, AGPAT5, EPC2, SLC8A1, NFATC3, FAT2, ME2, MRPL19, TTC27, ZNF791, CHUK, GLYATL1, SH3GLB2, ATG7, BNIP1, SMARCD3, CPEB4,
CDK2AP1, TENM4, TBC1D31, KCNB1, SP3, EPB41L4A, TMPRSS11E, ZMIZ1, ADAMTS20, DDIAS, MAPT, ASB7, GPALPP1, MNAT1, PHACTR4, RNF167, P2RY12, ADH4, EIF4A2, DPP6, MGAT5B, NR2F2, LRIT2, GHRHR, MICAL2,
PITPNM2, TRBV25-1, OLFM1, ZNHIT3, EIF2B5, PRICKLE2, PRKACB, DUSP6, SDHC, TRAF2, TUBE1, IMMP2L, LAMA4, PPP6R1, SLC16A7, POPDC3, PDE12, MGP, ADRA1D, LRRTM1, ARHGAP12, AATF, SUPT16H, CAPN7, EFHC1,
MYO3A, SPG11, ZNF155, NDNF, LOXL1, TNFRSF21, GABRA1, DDX6, VIT, HPCAL1, MSI2, MSTN, AP2M1, CSTF2T, XRN2, GRIK2, BRAT1, RICTOR, RPGRIP1L, KHDRBS3, HSD17B4, SLC12A1, AGPAT1, NFATC4, KDM2A,
HNRNPA2B1, HARS1, TRIP4, DCUN1D5, M6PR, LDHC, CSMD2, METTL2B, PRDM15, FAM24A, RFTN1, RAD18, MYO3B, LTA4H, SH3TC2, ARID3A, ATXN7, ATF3, LFNG, IFNAR1, IFT38, SEC23A, CCDC33, LCA5, SMARCC2,
KGD4, ATP10D, SLC12A8, RMI2, SDCBP, HMGA1, SMARCAD1, MYDGF, TTC39C, SSR3, YOD1, ABT1, AAR2, CDHR1, COL4A2, ASB3, CFAP36, CEP83, TBL1X, PDIA4, ZNF350, UNC119B, AKR1C3, TRAFD1, LZTS1,
ACVRL1, FERRY3, UQCRQ, WRNIP1, KCTD15, MYL12A, UQCC6, MYH8, SEZ6L, HPS4, SRSF8, ADAM17, FZD5, DCN, IL20RB, CCDC107, ARL6, COL17A1, SETBP1, PATL2, CCNJ, FBXL2, HSPB1, GRIP1, CDK4,
SYCE2, CAND1, SRSF10, BANP, DCAF11, VEZF1, TPCN1, XPO1, KRT28, ACTR1A, JHY, EGF, GAREM1, TTC21B, OAT, SPTA1, NDUFAF5, R3HDM1, PAPOLG, TMEM135, STUM, ZNF420, MKNK1, NRG1, CBLIF,
SNORC, CTNND1, GNL3, RPS29, SLC43A2, ISOC1, CCDC184, RAD52, BLOC1S5, ELAVL2, ACTN1, MAP1LC3B2, PM20D1, UBE2T, PACC1, ESF1, CASP1, PPP2CA, SLC38A10, PCBP2, NAA15, CCDC3, ANKRD44, XXYLT1, CCZ1B,
CD68, CDK6, YWHAZ, RPL13A, GPC5, AMOTL1, PPIA, GSAP, MTFR1L, MIX23, GIP, STOML2, PRORP, CD36, FAXDC2, FEM1C, CCNJL, CLDN12, FGF14, TRHDE, RARA, STX8, FOXP1, CD24, ATG5,
SEMA6B, SOCS4, ZBTB20, DZANK1, SPEF2, TMEM35B, RBM27, SMG5, NAE1, CYP1B1, TRAV9-1, P2RY1, ECD, ESR2, ZNF763, AIG1, DLL4, BAIAP2, TMEM51, RYK, SLC20A2, EEF2, TTYH3, TMX2, ICA1L,
NDUFB5, ZNF77, PPP1R16A, ZNF649, CFAP54, STK11IP, CLNS1A, RBIS, CC2D2B, SGK1, COX11, HNRNPA1, PLOD2, MESP2, UCHL3, KAZN, CAPRIN1, MTRF1L, CBLB, HIRA, THG1L, RBM44, ABHD18, MVB12A, RLN2,
CLCN5, BNC2, PIGV, LIFR, GLRA3, PRR3, PPP1R11, PDCD6, FBXO31, PFKFB2, INTS5, CENPL, IRF3, SHOX2, MACROH2A1, CACNA1D, PRPF19, FANCC, CCDC28A, ZNF395, CDK5RAP1, SLC36A1, GSC, STAP2, STARD3NL,
CTNNA1, CCNB1, CPB1, FZR1, SNRK, CCDC125, RPRD1A, CEP250, ETF1, CDCA3, NELL1, TRAM1L1, PES1, ZC3H11D, PCNX1, ARID5B, ZNF493, SLC25A12, PRR5, IFITM3, MAPK10, TAPT1, ARHGAP22, CDK13, MDS2,
AJAP1, YWHAG, VEPH1, CARD10, MPHOSPH9, LYST, TMEM38A, ASS1, CFDP1, PCTP, EHMT1, GFRA2, SMAD4, TRPM7, CENPF, RPP30, PMEL, ZNF280B, C21orf58, PIWIL2, GGA1, TMEM105, NRDE2, KIF16B, IBTK,
KCNQ5, AHSA2P, WRAP73, HNRNPH2, BRD8, MEGF8, MEI4, HDDC3, DCBLD2, GRID2, FAM227B, SYCE3, PALB2, H3C1, TCEA2, RSBN1L, COMMD10, POPDC2, CELSR2, DKK2, UGP2, BTBD3, SULT1C4, STXBP5, FAM3C,
SATB1, EFL1, MIPOL1, ELOB, PDGFC, ALG14, CHD9, TLX3, EPDR1, SMTN, POLR2M, GALNT7, BAMBI, NDUFB2, PDCD6IP, LSAMP, POFUT4, STIP1, CDS2, STON1, PPP1R1C, ZKSCAN3, RBP3, CNTRL, OR8J3,
SPAG6, IGBP1, TMPRSS11B, AHNAK, ATP6V1C1, PPHLN1, ATP6V0A1, TBC1D16, MAPRE2, CASP12, CREBZF, CDC42EP3, NICN1, RIMS1, TRAJ3, ACACB, AMBRA1, CRYZ, ZNF521, ATP2C1, C6orf52, DMAC2L, SUN5, ACAP2, AKAP13,
FBXW7, ZFAT, MANBA, CCT8, MOB4, ZNF503, EIF2S3B, ALCAM, SERINC1, ATOH7, DPH6, ATE1, PTCH1, TSPAN9, MSL2, LRIG1, YIPF3, RRH, TGFB2, ANKEF1, PPP1R8, SKP1, NARS2, RGS5, ZRANB3,
MEIOB, CTNND2, BIRC6, RADIL, RBM38, ANGEL1, TEPSIN, CFAP300, WDR17, SYNJ2, OR8U1, MATR3, C2CD5, HBS1L, PCCA, ACOXL, KDM5C, ERMAP, FASTKD5, TM2D1, PARD3B, CDC42SE2, AGFG1, OSCP1, GSE1,
RFFL, NRSN1, PPM1B, MEA1, MTAP, MAST4, VDAC3, CPNE4, CD200R1, LIN54, NECAB3, CIP2A, PRKAB1, PSME4, ENPP2, KLHL24, SETD4, BRCC3, RNGTT, VPS25, ARID2, NAF1, CAMK4, PARPBP, CPE,
SCYL2, ZNF639, SMPD3, DNHD1, ZNF385D, CSNK1G3, MSS51, PPEF1, DEFB130A, C1R, TUBA1C, C5orf58, NUDT19, STMN4, EFCAB11, CYP2U1, DENND1B, KIFC3, RIPPLY2, ADGRF1, TUBB2B, H2BC13, MYT1L, COG8, RNF43,
PHOX2A, NECAP1, WARS1, DMTF1, DHX30, USP3, SF3B4, KDM5B, SLC35B4, SQOR, ZBTB35, CABLES1, OSBPL5, EMB, ALG9, VCF1, ACSL3, TBX20, OR2W3, NR2C2, UQCC2, MYC, PRKD1, CCDC7, WDHD1,
CSRNP3, ESD, RPS24, CCDC91, FUZ, TOM1L2, STPG1, TMEM212, ZNF506, FMOD, RDH5, CFAP52, DCTN5, ECT2, SERPINI2, TFB1M, WFDC10A, NAA16, RANGRF, ZNF608, RERGL, GPR160, TAOK1, SLC25A17, PHF14,
DNMT3A, FBH1, DYNC2H1, KLB, AARS2, TMEM59, GGNBP2, SP1, OR8I2, POLR3B, OR1D2, FGD6, TCEANC2, DECR2, INTS6, OST4, PPP1CC, RDX, TIAM1, ANK3, MON1B, SLC38A1, SLC30A10, TCF3, KRTAP19-6,
KMT2E, GPM6A, VOPP1, NLN, GSKIP, TCF12, ARC, GTF2F1, VCPKMT, TTC32, CEP57L1, CALM3, DAPL1, KHDC4, GADD45GIP1, TRAPPC13, SH2D4B, TRAV5, TRIM36, KLHL9, LSG1, TOE1, CCDC50, PJA1, SPTBN4,
BRD2, ZFR, ADAM22, ASPSCR1, RSU1, COL21A1, FAM174B, VIP, GMNN, PTK2, MAD2L1BP, TRIM26, KLHDC2, RNPC3, IFNA4, NEK2, CSNK1G1, HDAC4, PLCXD1, DRGX, ZNF638, FCGRT, ABHD3, COX7C, TRIM54,
DCTD, LNPEP, FCHSD2, WNT5A, SEMA4B, STAG2, CHD1, ZNF565, SEPTIN2, RAB33B, KCNJ15, ZW10, TWF2, GNG5, SUOX, ATP5F1B, DEGS1, EIF3H, TRBV6-4, TRPM8, FRYL, NBAS, LYZL2, SENP7, ZC3H13,
F10, UBR1, SRPRB, DAB1, B3GLCT, TRAF3IP2, CTNNA3, PPFIA1, CCDC159, KLHL5, GMNC, IDO1, ERBB4, SAFB2, CDK7, MCF2L, GAS7, SPRING, STARD13, CHGA, STIM2, GDF5, UTRN, CLK2, ZFAND6,
NOD1, PLXND1, UPF1, AIFM3, TMEM87A, MTUS1, RPL32, CDNF, PHOX2B, FABP5, THAP12, MIA3, CFAP68, COX16, CRACD, PLAA, NYAP1, ANAPC15, P2RY6, PPP1R12B, EEF1AKMT2, AGA, CYP4V2, BICRAL, NME9,
MARCHF10, UTS2B, GPR151, GUF1, SLC17A2, GOLPH3L, SLC1A7, FCER1A, PPFIA2, ADAR, SENP5, SMG1, MCC, MAPKAP1, UFM1, PRPF40B, ARFGAP2, TRIO, RPL38, CNIH4, LRRN3, RD3, RARB, SOCS6, COPB1,
CTNNA2, MGRN1, NEMP2, STK10, NGDN, FBXL20, ARHGAP19, MRPL51, ERC2, PCMTD1, IFNA1, HECTD3, PCOLCE2, KIZ, GET1, DPYS, PCNX4, JMJD8, AASDH, RYR3, ARID1B, TEX9, RAD51B, CDC27, RDH10,
NIPAL1, MFSD12, RXRB, NSFL1C, DUSP26, ONECUT2, SEC14L1, GTF2H4, KRABD5, NELFE, FADS1, ATP5F1A, SCG2, SREK1, XRCC2, SYCE1L, SKAP2, OTOP3, ERLN, DBF4B, TRIM67, GJD4, COMMD3, COL6A5, GNA12,
LEKR1, SACM1L, PGBD5, TMEM123, RAPGEF2, HTR3E, VIRMA, STK4, BCL2L1, PIGX, ARFGAP3, COIL, ANO4, SAR1B, ANO3, DNAI3, NR3C2, DIRAS2, CHSY3, BTBD8, RNF5, LPP, TRAF3IP3, ARL16, AK9,
SIN3A, ATF2, CAPRIN2, AGK, DBH, CHRM3, RGS22, UBN2, GPR107, UBAP1, CCDC14, USO1, CLGN, TMEM26, DLG1, PABPC1, MAGT1, RNF41, H1-5, DNAJB14, PRKAR2A, C6orf62, FANCD2, WBP1L, TARS1,
NFAT5, EIF3F, STRN4, SNRNP27, CENPE, PNPT1, CIBAR2, RPL22, OTUD4, IFNA16, HEG1, BST2, NET1, COL12A1, TRBV6-8, ZZZ3, TDO2, TMED1, IQCF3, GSX2, RIOX1, C1orf185, DKK3, NREP, PDZD2,
SESN1, N4BP1, AREL1, SLC25A30, VPS39, SPRED2, PLEKHA6, RNF111, EPB41, DHFR2, OR6S1, TERF1, H2AC7, SSR1, TSC22D2, SPAM1, PACRGL, ETV1, GOLGB1, RSPH4A, PROZ, KLHL32, PNRC2, KLHL12, SGCG,
CDC23, IFT52, IFT70A, NPNT, NEDD1, NPEPPS, USP44, PDE4A, CHFR, MAP3K21, PCID2, DGAT2, PHC1, ICAM1, RP1L1, HSPD1, MSX1, TMEM50A, CLTA, ECSIT, HJURP, ATL2, MAPK6, OTUD6B, RFX3,
TMEM160, KIAA1143, ALDH7A1, LINGO2, TUSC3, UBE2G2, MACROD2, BEST3, UFSP2, SEMA5A, MRLN, FDPS, FRZB, PPARG, FILIP1L, MFSD1, EDA, TXNDC15, LARS1, TTC19, DICER1, RAB30, RANBP9, RAD51AP1, LRRK2,
ZNF587, GFI1, PRPF39, ALS2, CA8, MVK, ATG2B, GRK5, STRA6, SYBU, TMEM100, CLXN, ABHD10, ENTREP2, C1D, CHD7, ARVCF, FAM114A1, SNX29, TRAV8-3, PHLDA1, ADGRL3, SLC25A36, PSMA6, FGF9,
DUSP11, HSPA1B, ABCC9, RGS12, ADGRV1, PRPSAP1, AARSD1, BAHCC1, FBXL7, PACS1, GPR68, GBF1, EXOSC2, DNAJC6, APEX1, R3HDM4, NSA2, SLC25A35, ENTHD1, COQ3, GBA1, RCOR1, TRAPPC2B, DENND5B, KLHL7,
SEMA3A, EMILIN1, KANSL2, GTF2H1, ATRNL1, EPHA4, CLPB, BCAT1, RAPGEF6, MAP9, ITGB3BP, RSPH3, STK38L, CCAR1, ATRX, PRKCH, RPL30, METTL25, SHLD2, HSF2, MRPS35, TACC2, CFAP100, ZBTB48, NVL,
TCF4, SYCP2, PLCB4, CALD1, NIT2, ITGBL1, SIPA1L1, LHFPL1, GRIK3, RASA2, FLRT1, PPM1J, BRCA1, PHF19, ZFYVE27, NRXN2, PARD3, MACIR, PELI1, ZNF266, TNRC6C, AP2S1, SHC4, CALR, IPCEF1,
BMP2K, POLR3E, ZNF248, KRT7, USP28, SPATA4, HERC4, DHX8, FAM135A, ZBTB45, CHRNB4, RTRAF, KLF6, ISL1, OTOGL, HMBOX1, ZBTB3, NLGN1, OPA1, FCF1, DIXDC1, CCKAR, ELAPOR2, CMSS1, CALM2,
ZNF547, RAB2A, BLVRB, ZNF100, COG1, C12orf60, SNTG1, CUEDC2, PHF7, RUFY3, LYPLAL1, HIGD1C, TH, ATOSB, DNAJB11, PIP4K2B, NCOR1, CLMN, ST18, GSTA4, TEX47, CLUL1, COLQ, DENND3, SOX15,
LIPC, SLC6A15, CNOT8, CEP350, C22orf39, PDE4B, CD101, HEXIM2, INTS6L, LATS1, RAB27A, TCP1, CDC16, CAST, ZNF404, GPER1, MARS2, CAPS2, DZIP3, ZNF219, CS, KBTBD8, REEP6, DNAJC1, ST7L,
LRRC37A3, SFRP4, UBE2A, COPS2, PYGO1, HSPBAP1, DIPK1A, ELAVL4, MIR9-1HG, MPPED2, NAP1L3, EYS, RNF34, TRAF7, NKD2, DLX2, GPR146, PDCD4, PIK3R1, P3R3URF, PSMD8, ABLIM1, ZNF780A, S1PR2, TSHB,
PNP, CCDC169, KLHL41, CNPY3, TIAL1, CIRBP, SLC6A2, PIK3CB, PAPSS1, NFE2L2, THUMPD3, HYCC1, ZNF224, KLRF1, CEP104, C3orf86P, SAMD3, EPHA1, GTF3C3, HACE1, KHSRP, TRBV6-6, MYEF2, LOXL2, EDEM3,
EXT1, HECTD4, SBDS, EHD4, HNRNPH1, EVI5L, LRPPRC, MISO1, NTPCR, GYS1, ZSCAN9, GVQW3, SYNE2, UBQLN1, ZNF708, ABCA8, HPS1, TTK, PDCD7, LOC645967, POLG2, PNN, SPIN3, HMGB1, ZRANB2,
MFSD6, ZNF583, FAM182B, COG6, C7, VPS50, GPR156, USP48, SLC26A2, MFAP2, GSTP1, SLCO4C1, EAF1, FKBP3, EIF2S2, SUGCT, PDE5A, TOMM7, ABI3BP, AIDA, NPC1, PAK1IP1, THADA, TMF1, INO80E,
MUC19, PHGDH, TAF3, AGBL4, FRMD4A, TOMM40L, TBCA, FAM227A, CTR9, RXRA, SHC1, GLUD1, H2BC15, HMOX2, TAF11, PHB2, ZPLD1, NAALADL2, RIGI, CCDC175, C3orf49, SNX6, RGSL1, ANKIB1, GRIPAP1,
HORMAD2, UMAD1, TBCE, KCNT2, NF1, AOPEP, RNF114, PARP15, KLHL2, VCPIP1, CAP2, SRPK1, LHFPL2, RHOBTB3, MRPL15, UCHL1, SEL1L2, MATN2, EBAG9, CNOT2, GPCPD1, SRPK2, C6orf118, MAN1C1, OR1A2,
MAP2K7, SPATA18, RPL17-C18orf32, TMTC1, LEPR, HABP2, TRAPPC2, EXD1, CCNI, RGS20, TFDP2, VANGL2, CNBD1, RPL17, UBE2D4, CLTCL1, DNAJC8, MAGI2, CCDC77, ELK4, RNLS, AKAP1, LRRC8B, ERCC1, FAM204A,
KDSR, LMLN, IRAK4, FBXO9, SLC35B3, LAMB1, PCLO, DHX16, INTU, GBP2, KLRC4-KLRK1, ARPC5, TAF11L12, PSMB4, PANK3, ITPR1, GNAI2, KRT9, LRCH3, PTPN12, DSCR8, STAMBPL1, ENPP3, LBP, ST13,
MTCH1, EXOC5, TJP2, ZNF329, RGMB, ARIH2, OR4K1, SLC4A8, RIOK2, PRPF40A, POC1B, FAR1, MTMR4, GRWD1, AP2B1, SLC7A11, SIGLEC10, HOXC4, DHX33, NRBF2, NCK1, CFAP43, IRAG2, RAMAC, ARHGAP24,
SPPL2B, RHOB, HDGFL2, FNIP1, SEPTIN9, C8B, ATP1B3, STK40, KIF21A, DNAH11, CHMP4B, KIAA0319, MARCHF7, YKT6, RTL8C, KCTD16, BOD1L1, SIN3B, TNKS, CDH20, BLM, SPC25, AANAT, FAM76A, SIRT4,
CLDN5, MCF2L2, WNK1, GRHL2, TOGARAM1, DIAPH3, MTERF3, DEXI, ZFP1, CUX1, FAM124B, PMF1, NEK10, MAN1B1, EXOSC7, CCDC66, LRRC7, FANCA, DARS2, SF1, UBE2E3, TMEM260, CYP20A1, SLC4A2, PIK3C3,
MID1, C8orf44, WDR7, SLC25A53, MRPS18C, SMAD1, PDGFRA, ZNF713, CDRT4, LRRC8C, TAOK3, PRP4K, RIOK3, ARHGEF10L, TEX10, FAXC, GPNMB, NOP58, ANLN, PKP2, GBP4, METRNL, CCDC144A, C8A, TMT1A,
CPQ, SLMAP, FBXO16, NKX3-2, TMEM259, GNRHR, TENT4B, RPS26, URI1, GSR, ATP6V1H, NID2, AKAP9, LYSMD3, PIPOX, SLC6A5, ZNF30, ERICH1, GNS, SPRYD4, ALG5, GLA, RPH3AL, PBX2, UBA6,
TDG, ETFBKMT, RIT2, STXBP3, KLF14, AKAP19, PITRM1, CERS3, ADAMTS1, ZNF585B, TMEM221, ZNF66, IFNA5, ADRM1, CNOT6L, PSKH1, ALK, HLCS, SCP2, EPN2, DNAJA2, TRAJ25, SRR, KLRC4, KAT14,
INTS4, TMEM65, CDKN2C, PRMT2, SEL1L3, WWP2, CLDN15, SNRPD1, ZNF331, RUNDC3B, TRPC3, SERINC5, ZFAND1, DMPK, RTCA, HAPSTR1, GRN, DCDC2, CLPX, QSER1, ADNP, SLC35E3, FBXL13, TYW3, DNAJC16,
PSMA1, HDAC2, FRS2, PCDHAC2, DYNC1LI2, ATAD2B, ARSG, TPRG1, ZNF625, CDH19, C1orf53, RNF7, FAM168A, CTSS, EFTUD2, PGP, B9D1, GTF3C6, IGHV3-66, KCNAB1, PTGR3, RAB11FIP4, PNMT, NOX4, C6orf120,
HSF1, ZNF738, LUC7L2, TMEM69, DAAM1, KATNB1, TEX38, NPIPB4, SAXO6, CNTN6, RERE, UBALD2, CREB1, VPS41, ZNF280D, ZNF215, TIAM2, SLC16A10, MYNN, CA1, DIABLO, ELOC, DDX60, CYB561A3, SCN1A,
BBS7, CUL3, TSHZ1, KLHDC8B, FAM133A, CCDC171, PXYLP1, LINC03041, UBE2L5, MEIG1, FSIP1, SND1, ATP1B1, KYAT3, PRKCB, TSC22D1, CENPU, RPL23A, UROD, HNRNPUL1, KNL1, BSDC1, DIPK1B, L3MBTL2, GCNT7,
C7orf33, ITGB5, RAB11A, ARPP21, FARS2, TBL1XR1, TBP, CARF, LDB1, SLAIN1, WDR41, SSBP2, KIF1B, PJVK, CELF1, TAF12, RSL1D1, POLM, CBX1, PBX3, DHX37, IL19, COG4, RETSAT, MPP4,
ORC1, CALCRL, LSM6, TUBD1, HARS2, KBTBD7, RHOU, WDR11, IRS2, OFD1, SLA, ZNF573, ZNF554, DPY19L1, FEV, HSPE1, FRMD3, PEX19, GNL2, BRCA2, RPP25, CHML, EPS15, ZMYM2, THYN1,
STX16-NPEPL1, EML5, ZNF536, ZBTB5, ZC3HC1, IL10RB, COPB2, FANCL, KBTBD6, ATIC, PLEKHG5, OSBP2, SCD, ZNF175, CTDSPL2, USP45, TNRC18, GAPVD1, M1AP, WDR37, ZNF132, FRG2, NUP107, SEC24C, SLC9A9,
UQCRFS1, ZSCAN10, CHN2, HBP1, RTN1, C1orf141, SDCCAG8, DDX60L, THUMPD2, NAP1L2, HOMER2
